# AAAGAAC

Organism: Homo sapiens
Source: miEAA, miRBase Seed family mature

microRNAs (1):
- hsa-miR-3133
